GOBP_POSITIVE_REGULATION_OF_LIPID_LOCALIZATION
Homo sapiens, MSigDB 2026.2.Hs, GO biological process

positive regulation of lipid localization

Exact source: GO:1905954

Members (101):
ABCA1, ABCA12, ABCA13, ABCA3, ABCA5, ABCA7, ABCA8, ABCB4, ABCG1, ABCG4, ACACB, ACSL1, ACSL5, ADIPOQ, ANXA2, APOA1, APOB, APOE, ATP8A2, AVPR1B, BMP6, C1QTNF1, C3, CAV1, CD36,
CDC50A, CES1, CETP, CRH, CYP19A1, CYP4A11, CYP4F2, DAB2, DBI, DENND5B, ECRG4, EDN1, EEPD1, EHD1, FABP3, FASLG, GAL, GALR1, GHRL, GPIHBP1, GPS2, HILPDA, IKBKE, IL1B, LDLRAP1,
LIPG, LPCAT3, LPL, LRP1, MIF, MIR10B, MIR144, MIR206, MIR34A, MPO, MSR1, MYB, NFKB1, NKX3-1, NMB, NR1H2, NR1H3, NTSR1, OXT, P2RX4, PITPNM2, PLA2G10, PLA2G2A, PLA2G7, PLA2R1,
PLIN2, PLIN3, PLIN5, PLTP, PON1, PPARG, PRAP1, PRELID1, PTCH1, RETN, RXRA, SCARB1, SCP2, SIRT1, SPP1, SREBF2, TAC1, TAOK3, TNFRSF11A, TNFSF11, TREM2, TRIAP1, VSTM2A, XRCC4, ZC3H12A,
ZDHHC8
